# MYF5 (myogenic factor 5)

Organism: Homo sapiens
Source: ChEA3 tissue library, lung
Content: genes co-expressed with the factor in samples of this tissue

Co-expressed genes (300):
OR9K2, PRAMEF25, PRPS1P1, RP11-122C5.2, RP11-228G3.1, RP11-424I3.1, CTD-3051L14.14, SOCS5P1, KRTAP10-3, ELOBP3, SRIP1, NTF6A, RP11-361A21.3, CTD-3233P19.7, KNOP1P1, KRT8P25, OR10Z1, NATP, RP11-228O6.2, FAM90A15, FAM149B1P1, KRTAP9-4, CTC-360J11.7, SLC25A1P4, FOXN3P1,
RP11-10I6.2, GUSBP8, MRGPRG, OR51T1, TRIM51HP, SPATA31A1, XXBAC-BPGBPG24O18.1, CH507-254M2.4, PTF1A, ZNF877P, NTF6G, MOS, LRRC34P2, RPL17P45, MTCO1P52, OR10J9P, OR5K3, SOCS2P2, AKR1B1P6, USP12PX, PGAM1P13, RP11-267N12.2, GEMIN8P3, RP11-326K13.2, AC116050.1,
FLYWCH1P1, RP1-172B20.6, OR1E2, RP11-618M23.1, MESTP2, OR13Z3P, ADAM7, SPATA31E3P, HMGB1P38, RP11-115P21.1, KRT128P, OR4A16, RP11-529A4.12, TBC1D28, RP11-680E19.2, FEM1AP3, TBC1D3P1, C18orf63, HSPE1P19, GARIN5B, RP11-440D17.2, ZBED1P1, SLC9A3P1, IGLV3-32, RP11-111A24.2,
CPNE6, OR4B1, FAM90A17, NBPF21P, CETN1, MRPS17P3, RP11-611O2.2, TUBB4BP4, AC068042.1, YME1L1P1, PHB2P1, CH17-128G5.1, OR5H14, RP11-467L19.6, RP11-174E22.2, RP11-429G17.2, RP4-608O15.4, RP3-433G13.1, AC007064.29, OR4N3P, RP11-21C4.5, RP11-342F21.1, AC090505.5, OR10D5P, RP11-93M12.1,
AC118758.1, FGFR3P5, KRT18P1, CH17-38B12.4, SRMP1, RP11-510I6.3, RP11-166N6.1, SMIM21, DUXAP11, DCDC2C, DNAJC19P8, RP11-321E2.2, AC063979.1, LRRC53, RBMXL3, CTB-14A14.1, IL9RP2, RAD1P2, FAM220CP, PIGPP2, COX11P1, AP1S2P1, OR5AR1, RPL35AP22, MROH4P,
OR4A47, CRYGB, KRTAP11-1, PDE4DIPP1, RP11-80F22.16, RP11-45H22.1, RP11-146D12.5, KRTAP13-5P, ABCD1P3, OR9I1, RP11-478B11.2, ADAM30, CEACAM16, RP11-146P2.1, PGAM1P3, RP11-114N19.5, USP17L17, SNX18P4, PRR13P7, RP13-225O21.5, IGKV2D-14, AMELX, FAM166AP7, REXO1L3P, ISCUP1,
OR4A42P, DNAAF11P1, OR5M13P, RP11-93H12.3, HMGB3P18, GULOP, KRTAP27-1, SNX18P27, RP11-49K24.9, MRPS5P4, FP325317.1, RP11-593F5.1, MTATP6P9, IFNL4, KCNA6, USP17L22, RP13-228J13.9, UBE2Q2P10, MARVELD2, PRDX3P3, KRT17P2, RP11-583F24.3, LYZL1, CTAGE1, RP11-457D20.2,
IFNA7, RAD54L2, PCNPP4, RP3-416J7.1, OR1J2, RP11-48L13.1, MGAT4D, RP11-338L22.3, MRM3P1, RP11-498M14.1, RP11-403N16.5, CH507-145C22.2, CST13P, CTD-3018O17.6, RP11-205A8.3, RP11-758G22.2, POTEB3, SERPINA7, SUMO2P5, OR5AC1, OR4S2, RP11-735A19.2, EIF4BP1, RP11-1033H12.3, OTUD4P1,
BANF1P5, RPL7AP33, TIFAB, OR2A14, PFN3, CT47A12, MC4R, RP11-375N15.1, RP11-98H4.4, CARS1P1, MTCO3P18, RP5-875H3.2, GM2AP2, ZIM2, OR13C4, NR1I2, SPATA31E2P, KRTAP21-4P, RPL17P12, RP11-536C10.10, DSPP, REXO1L5P, VENTXP2, RBM22P1, CTD-2267G17.2,
NEUROD1, OR5K4, CYB5AP5, TEX47, USP9YP26, MTCO1P23, MC3R, SYT14, OR5M11, SLX9P3, RP11-443B9.1, RP11-317M22.1, CTD-2301A4.1, RP11-707M1.9, RPGRIP1, RP11-597A11.4, AC009091.1, KIAA1210, ZACNP1, RP11-486O13.3, OR2T11, HSPD1P14, RPS7P9, AKR1B1P2, TBC1D21,
TCP10L2, WNT3, ERCC4, PRDX4P1, RP11-354K4.1, ZNF100, OR6C6, OR6B1, FAM8A2P, AQP12B, AC004899.3, KCNJ1, IL6RP1, AC002069.6, AF121897.4, NOBOX, OR5B2, RP11-93O17.2, KLF2P4, PTGIR, NLGN3, RP11-1267H10.3, MTCO2P25, RP11-216M21.9, RP1-281H8.3,
NMD3, DCLK3, MAPKAPK5P1, MAGEB6B, SIGLECL1, CST9, HNF4GP1, VN1R36P, RP11-48B3.2, MTND6P25, CACNG2, AHDC1, SYT14P1, TMT1AP1, WASF1P1, THRB, RPL7L1P4, ANKS1B, AC009480.4, RP11-429A20.2, DUXAP5, OR14I1, AC073055.2, ERAS, CBLL2
